# Acute onset pain

Organism: Homo sapiens
Source: DisGeNET, all sources
Class: Sign or Symptom

Score below 0.1, mostly text-mined (53):
- TRPA1 (transient receptor potential cation channel subfamily A member 1)
- MT-CO2 (mitochondrially encoded cytochrome c oxidase II)
- PTGS2 (prostaglandin-endoperoxide synthase 2)
- MTCO2P12 (MT-CO2 pseudogene 12)
- FDPS (farnesyl diphosphate synthase)
- FES (FES proto-oncogene, tyrosine kinase)
- OPRM1 (opioid receptor mu 1)
- IL6 (interleukin 6)
- ABCB1 (ATP binding cassette subfamily B member 1)
- TRPV1 (transient receptor potential cation channel subfamily V member 1)
- TRAM1 (translocation associated membrane protein 1)
- TMED7 (transmembrane p24 trafficking protein 7)
- TRPV3 (transient receptor potential cation channel subfamily V member 3)
- TICAM2 (TIR domain containing adaptor molecule 2)
- TMED7-TICAM2 (TMED7-TICAM2 readthrough)
- ASIC1 (acid sensing ion channel subunit 1)
- ADRA2A (adrenoceptor alpha 2A)
- APLNR (apelin receptor)
- AKT2 (AKT serine/threonine kinase 2)
- APRT (adenine phosphoribosyltransferase)
- BPI (bactericidal permeability increasing protein)
- CALCA (calcitonin related polypeptide alpha)
- CNR1 (cannabinoid receptor 1)
- CNR2 (cannabinoid receptor 2)
- COMT (catechol-O-methyltransferase)
- CX3CR1 (C-X3-C motif chemokine receptor 1)
- CYP2D6 (cytochrome P450 family 2 subfamily D member 6 (gene/pseudogene))
- CYP19A1 (cytochrome P450 family 19 subfamily A member 1)
- DRD3 (dopamine receptor D3)
- DUSP1 (dual specificity phosphatase 1)
- CXCR3 (C-X-C motif chemokine receptor 3)
- HAL (histidine ammonia-lyase)
- IL1A (interleukin 1 alpha)
- IL1B (interleukin 1 beta)
- LEP (leptin)
- MBD1 (methyl-CpG binding domain protein 1)
- MC1R (melanocortin 1 receptor)
- MFAP1 (microfibril associated protein 1)
- NGF (nerve growth factor)
- OPRK1 (opioid receptor kappa 1)
- PNOC (prepronociceptin)
- PVALB (parvalbumin)
- RENBP (renin binding protein)
- SST (somatostatin)
- APLN (apelin)
- PTGES (prostaglandin E synthase)
- BET1 (Bet1 golgi vesicular membrane trafficking protein)
- HRH4 (histamine receptor H4)
- DCLRE1B (DNA cross-link repair 1B)
- TRPM8 (transient receptor potential cation channel subfamily M member 8)
- SMIM10L2A (small integral membrane protein 10 like 2A)
- SMIM10L2B (small integral membrane protein 10 like 2B)
- C20orf181 (chromosome 20 putative open reading frame 181)

UMLS: C0184567
